# oxidoreductase activity, acting on the CH-OH group of donors, NAD or NADP as acceptor

Organism: Nakaseomyces glabratus CBS 138
Source: Gene Ontology annotations
Aspect: molecular function
Evidence codes: IEA electronic annotation

Catalysis of an oxidation-reduction (redox) reaction in which a CH-OH group acts as a hydrogen or electron donor and reduces NAD+ or NADP.

Genes annotated directly: enables, IEA (18):
- CAGL0L02035g
- IDH1 (isocitrate dehydrogenase (NAD(+)) IDH1)
- CAGL0M14047g
- HIS4 (trifunctional histidinol dehydrogenase/phosphoribosyl-AMP cyclohydrolase/phosphoribosyl-ATP diphosphatase)
- ADH6
- IDP1 (isocitrate dehydrogenase (NADP(+)) IDP1)
- IDP2 (isocitrate dehydrogenase (NADP(+)) IDP2)
- GPD1 (glycerol-3-phosphate dehydrogenase (NAD(+)) GPD1)
- LEU2 (3-isopropylmalate dehydrogenase)
- CAGL0E01705g
- LYS12 (homoisocitrate dehydrogenase)
- MDH1 (malate dehydrogenase MDH1)
- CAGL0M12837g
- CAGL0J08272g
- CAGL0L06798g
- IDH2 (isocitrate dehydrogenase (NAD(+)) IDH2)
- GPD2 (glycerol-3-phosphate dehydrogenase (NAD(+)) GPD2)
- CAGL0H03663g

Further genes annotated to more specific terms (10):
CAGL0E06138g CAGL0M11484g CAGL0D04752g ERG26 CAGL0L01111g HMG1 CAGL0K10780g GRE2(B) CAGL0J09394g CAGL0L10538g

Identifier: GO:0016616
Parent terms: is a oxidoreductase activity, acting on CH-OH group of donors
Child terms with annotated genes: 3-isopropylmalate dehydrogenase activity (1); IMP dehydrogenase activity (1); 3-oxoacyl-[acyl-carrier-protein] reductase (NADPH) activity (1); hydroxymethylglutaryl-CoA reductase (NADPH) activity (1); isocitrate dehydrogenase [NAD(P)+] activity (1); malate dehydrogenase (decarboxylating) (NAD+) activity (1); shikimate 3-dehydrogenase (NADP+) activity (1); 2-dehydropantoate 2-reductase activity (1); alcohol dehydrogenase [NAD(P)+] activity (2); steroid dehydrogenase activity, acting on the CH-OH group of donors, NAD or NADP as acceptor (2); indole-3-acetaldehyde reductase (NADPH) activity (1); S-(hydroxymethyl)glutathione dehydrogenase [NAD(P)+] activity (1)
